Organism: Homo sapiens
Source: Rat Genome Database disease ontology annotations
Evidence codes: EXP inferred from experiment; IAGP association of genotype and phenotype; ISS sequence or structural similarity

Genes annotated directly (4):
- HNF1A (HNF1 homeobox A): EXP from CTD PMID:29753610; IAGP from ClinVar; IAGP from OMIM; 46 more
- KCNJ11 (potassium inwardly rectifying channel subfamily J member 11): IAGP from ClinVar PMID:25741868
- GCK (glucokinase): IAGP from ClinVar PMID:10525657
- HNF4A (hepatocyte nuclear factor 4 alpha): IAGP from ClinVar PMID:25741868

Disease: maturity-onset diabetes of the young type 3
A maturity-onset diabetes of the young that has material basis in mutation in the HNF1A gene on chromosome 12q24.31.
Identifier: DOID:0111102
Synonyms: MODY3; MODY, Type 3
Parent terms: is a maturity-onset diabetes of the young
